heart field specification
Mus musculus, Gene Ontology annotations

The process that results in the delineation of a specific region of the lateral mesoderm into the area in which the heart will develop.

Identifier: GO:0003128
Parent terms: is a specification of animal organ identity; part of heart formation
Child terms with annotated genes: primary heart field specification (3); secondary heart field specification (11)
Aspect: biological process
Evidence codes: IMP mutant phenotype

Genes annotated directly (1):
- Ext1 (exostosin glycosyltransferase 1): acts upstream of or within, IMP (part of outflow tract morphogenesis; part of heart formation) PMID:26295701

Further genes annotated to more specific terms (11):
Mef2c, Mesp1, Smarcd3, Axin2, Rbpj, Wnt5a, Foxh1, Bmp4, Isl1, Lrp2, Wnt11
